ZBTB49 (zinc finger and BTB domain containing 49)
Homo sapiens, ChEA3 tissue library, liver

Content: genes co-expressed with the factor in samples of this tissue

Co-expressed genes (300):
C9orf43, ARPC4-TTLL3, AC002985.3, INMT-MINDY4, EIF1P7, CTC-260E6.2, ZFP69, PMF1-BGLAP, SH2D6, MICAL2, RP11-762I7.5, AC008074.1, LYG1, CATSPER3, AURKC, ASIP, CTD-2369P2.10, CES1P1, ZFP91-CNTF, CHURC1-FNTB, TSKS, ZNF572, DHX40P1, CD19, RP11-421E17.4,
RP11-453N3.7, RP11-147B8.2, MRPL57P1, TRBV17, OR2J1, AF254982.2, RP11-12D5.6, RP13-483F6.2, RP13-359K18.1, AC009969.1, MED13P1, ABC9-43961700F1.1, AC004866.1, AC005042.1, AC006133.3, AC006499.9, AC007322.5, AC008622.1, AC008641.1, AC009121.1, LINC03052, AC010086.5, AC010154.2, AC010518.3, AC011380.1,
AC012363.1, AC015818.6, AC016734.1, AC018902.1, AC022210.1, AC023274.4, AC026449.1, AC027124.3, AC055866.1, AC063956.1, AC063956.2, AC069157.1, AC069499.1, AC073130.2, AC091304.1, AC098784.1, AC104581.1, AC105009.1, AC107399.1, AC126407.1, AC137675.1, AF196972.10, AL049872.1, AL135842.1, AL138751.1,
AL158839.1, AL162426.1, AL356135.1, AP001888.1, BPY2DP, CDY11P, CDY12P, CDY13P, CDY14P, CDY17P, CDY23P, CDY2B, CDY3P, CDY5P, CDY8P, CDY9P, CH17-184J24.2, CH17-184J24.3, CH17-184J24.4, CH17-184J24.5, CH17-220P3.1, CH17-220P3.2, CH17-220P3.3, CH17-223I5.10, CH17-223I5.7,
CHEK2P4, COTL1P2, CR759815.1, CR847794.1, CT476828.15, CT476828.7, CT476828.8, CTD-2031P19.4, CTD-2526L21.2, CTD-3093M3.1, CTD-3216D2.4, DASS-23B5.2, DASS-397D15.5, DEFB108A, DEFB114, DLGAP5P1, DNAJC19P2, DNAJC19P3, DUX4L1, DUX4L2, DUX4L21, DUX4L3, DUX4L5, DUX4L6, FABP5P13,
FAM90A22, FCF1P9, GU182339.6, GU182343.5, GU182353.5, GU182354.3, GU182354.5, GU182355.5, GU182358.3, HCG19P, HLA-N, HSFY6P, HSFY7P, HSFY8P, IGHD1-1, IGHD1-14, IGHD1-20, IGHD1-26, IGHD1-7, IGHD1OR15-1A, IGHD1OR15-1B, IGHD2-21, IGHD2OR15-2A, IGHD2OR15-2B, IGHD3OR15-3A,
IGHD3OR15-3B, IGHD4-11, IGHD4-17, IGHD4-23, IGHD4-4, IGHD4OR15-4A, IGHD4OR15-4B, IGHD5-12, IGHD5-18, IGHD5-24, IGHD5-5, IGHD5OR15-5A, IGHD5OR15-5B, IGHD6-13, IGHD6-19, IGHD6-25, IGHD6-6, IGHD7-27, IGHV1OR16-2, IGHVII-15-1, IGHVII-62-1, IGHVII-65-1, IGHVIII-22-2, IGHVIII-5-1, IGHVIII-67-2,
IGKV2D-19, IGKV2D-36, IGKV3D-34, IGLV3-31, IGLVI-42, IGLVVII-41-1, KB-1582A10.2, KRT18P53, KRTAP9-10P, KSR1P1, LL22NC03-23C6.15, MICG, MRPS16P3, MTCO1P56, MTCO2P3, MTND1P1, MTND2P3, MTND3P3, MTND4LP19, MTND6P1, NDUFA5P7, NEK4P1, NMTRS-TGA3-1, OR11H2, OR1M4P,
OR2N1P, OR2U2P, OR4A42P, OR4K13, OR51C4P, OR8I1P, PNPLA4P1, PRAMEF29P, RAB9AP5, RBBP4P6, RBMY2KP, REXO1L10P, REXO1L6P, REXO1L9P, RP1-169P22.2, RP1-37N7.7, RP1-66C13.2, RP11-100N3.2, RP11-105L10.1, RP11-109F19.1, RP11-121C1.1, RP11-1236K1.11, RP11-1437A8.2, RP11-144A16.5, RP11-145M9.2,
RP11-157B13.1, RP11-157B13.10, RP11-157B13.14, RP11-157F24.1, RP11-163O19.11, RP11-183E24.1, RP11-185J20.2, RP11-1O2.2, RP11-21I4.4, RP11-23E10.5, RP11-241N4.2, RP11-248E9.4, RP11-289I10.3, RP11-296L20.1, RP11-31A23.1, RP11-324E6.8, RP11-32B5.4, RP11-332E19.1, RP11-344N17.13, RP11-344N17.2, RP11-359P14.3, RP11-373F14.1, RP11-37O16.8, RP11-390C19.1, RP11-395E19.5,
RP11-404J24.1, RP11-421H10.2, RP11-432M8.4, RP11-435I10.6, RP11-441G8.1, RP11-450H5.3, RP11-463J7.1, RP11-467N20.6, RP11-467N20.8, RP11-475F14.1, RP11-483E23.12, RP11-485B17.9, RP11-500K19.2, RP11-529A4.10, RP11-529J17.5, RP11-52B19.8, RP11-534P19.1, RP11-536C10.22, RP11-536P16.11, RP11-536P16.3, RP11-539D10.1, RP11-552E4.4, RP11-552J9.13, RP11-567B20.1, RP11-586K12.5,
RP11-586K12.7, RP11-627K11.5, RP11-716D19.1, RP11-726G23.6, RP11-726G23.8, RP11-733D4.2, RP11-762J3.1, RP11-932O9.3, RP3-491M17.1, RP4-655C5.7, RP5-1014O16.9, RP5-1108M17.5, RP5-1174J21.1, RP5-824H1.1, RP5-945F2.1, RP5-998N21.3, RP6-166C19.17, RP6-166C19.18, RP6-166C19.20, RP6-166C19.23, RPL41P1, RPL41P5, SLC25A1P2, SNRPGP7, SNX3P1Y
